X-linked hydrocephalus syndrome
Homo sapiens, Enrichr library DisGeNET

Set type: genes associated with a disease
Resource: https://www.disgenet.org

Genes (16):
- CAMKMT (calmodulin-lysine N-methyltransferase)
- CNTN5 (contactin 5)
- COL4A1 (collagen type IV alpha 1 chain)
- MARCOL (MARCO like)
- L1CAM (L1 cell adhesion molecule)
- CNTN6 (contactin 6)
- COL4A6 (collagen type IV alpha 6 chain)
- CALM1 (calmodulin 1)
- COL4A5 (collagen type IV alpha 5 chain)
- ENOPH1 (enolase-phosphatase 1)
- OTC (ornithine transcarbamylase)
- KRIT1 (KRIT1 ankyrin repeat containing)
- CHL1 (cell adhesion molecule L1 like)
- ST14 (ST14 transmembrane serine protease matriptase)
- CALM3 (calmodulin 3)
- CALM2 (calmodulin 2)
